# tRNA exon ligation

Organism: Homo sapiens
Source: Gene Ontology annotations
Aspect: biological process
Evidence codes: IDA direct assay

An RNA exon ligation process that rejoins two exons of a pre-tRNA which has had the intron removed.

Genes annotated directly (3):
- PYROXD1 (pyridine nucleotide-disulphide oxidoreductase domain 1): involved in, IDA PMID:40069351
- RTCB (RNA 2',3'-cyclic phosphate and 5'-OH ligase): involved in, IDA PMID:21311021
- TSLIG1 (tRNA splicing ligase complex subunit 1): involved in, IDA PMID:24870230

Identifier: GO:0000968
Parent terms: is a RNA exon ligation; part of tRNA splicing, via endonucleolytic cleavage and ligation
